Organism: Homo sapiens
Source: Enrichr library Virus-Host PPI P-HIPSTer 2020
Set type: human proteins that interact, or are predicted to interact, with a virus or viral protein
Resource: http://phipster.org/

Genes (9):
GGA1 GGA2 GGA3 HGS STAM STAM2 TOM1 TOM1L1 TOM1L2

Gene set: Measles virus genotype D8 nucleoprotein (gene: N)
